Relations of Homo sapiens GFRA1 in MSigDB transcription factor motif sets, through Pathway Commons

GFRA1 has its expression controlled by ATF6; CDC5L; DBP; FOXA1; FOXA2; FOXC1; FOXD1; FOXF2; FOXI1; FOXJ1; FOXJ2; FOXO1; FOXO3; FOXO4; HNF1A; JUN; LEF1; LMO2; MAZ; MYOD1; MYOG; OR5I1; SOX9; SP1; SRY.
GFRA1 has its expression controlled by TAL1; TCF3; TCF4; ZBTB14.